Organism: Homo sapiens
Source: Enrichr library GeDiPNet 2023
Set type: genes associated with a disease
Resource: http://gedipnet.bicnirrh.res.in/

Genes (169):
TP53, SLCO3A1, BCL2, RXFP1, SLC19A1, MTHFR, FIGNL1, HNRNPH1, GFI1, PYGL, CNOT3, CCDC26, BUB1, TRG, RPL10, ETV6, ZDHHC18, NSUN2, PNPLA3, CTCF, IL7R, TAL1, CPA2, TYK2, NQO1,
LINC02334, CREBBP, NAT2, PIP4K2A, PTPN2, ELK3, CCND3, CDKN2A, LMO1, MYC, COL11A1, BUB3, MYCN, MLLT10, PAX5, FOXP1, FBXW7, CEP57, PBX1, GSDMB, ST8SIA6, NBN, ELANE, CCN2, GNB1,
TLX3, HS3ST4, GPATCH2L, BCL11B, STAT5B, HOXD4, VPREB1, NHLRC1, GREB1, JAK2, PHGDH, SET, NFATC2, RUNX1, DEPDC5, NSD2, XRCC1, PDGFRA, SMARCA4, HLA-C, CDKN2B, GATA3, TCF3, BUB1B, JAK1,
SPI1, GRB10, CASP8, TRD, IKZF3, BLM, CDK6, ZFP36L2, TLX1, SH2B3, CYP1B1, ARID5B, AUTS2, TP63, PICALM, TPMT, P2RY8, TCIRG1, CYP2C8, RB1, LIG4, PAG1, HCK, NDUFAF6, NOTCH2,
DDX3X, JAK3, CAST, DUX4, TRB, ABCG2, SETD2, FAM194C, BCL10, HLF, PTPRJ, CYP2E1, NT5C2, IGH, ATF7IP, STAT1, TRIP13, MYB, IDH1, CEBPE, MTOR, ARNT, CRLF2, MTRR, ECT2L,
NUP214, ABL1, PDLIM5, BCR, PHF6, LINC01811, ZBTB16, KDM6A, LHPP, ADAMTS18, PRDM14, PTPRC, STAT3, TCL1A, FPGS, MGA, LINC01411, FLT3, CDKN2B-AS1, EPHX1, AFF1, ZNF230, SALL2, BAX, CDHR3,
RPL5, CYP1A2, LMO2, IKZF1, NOTCH1, SP4, SRP54, DNM2, ERG, TRA, ABCB1, IKZF2, TAL2, DDC, STIL, MAP1LC3B2, KMT2A, CDC20, EP300

Set: Lymphoblastic Leukemia
